# ZNF503 (zinc finger protein 503)

Organism: Homo sapiens
Source: ChEA3 tissue library, skin
Content: genes co-expressed with the factor in samples of this tissue

Co-expressed genes (300):
ZNF703, ZNF768, POU4F1, LBX1, HEY1, BARHL2, NKX2-5, CSNK1E, RHOXF1P3, CDX2, HMX1, SPDYC, E2F6P4, RADX, RP6-24A23.6, GDI1, MNX1, HOXB9, HOXD13, NKX2-3, AMOT, FOXC1, CDC42EP1, CDK16, FAM50A,
CRYGD, PDX1, RNF40, IRS4, ZNF777, HES4, EMD, CDIPT, RPS2, ATF4, H1-0, RNF187, PRDM13, HAND1, SHISA8, PRR14, NKX3-2, MLLT1, CYB5R3, MAZ, ERFE, SCAF1, PRCC, FOXRED2, ATP6AP1,
CIMAP1D, ALKAL1, PYCR2, RP11-345F18.1, TBC1D10B, PNPLA2, TMUB1, GBX1, ARF1, UTS2R, MBD3, KCNJ8, GATA4, PPP4C, FUZ, NUMBL, BCORL1, CALM3, ZNF428, C1orf35, HOXC4, STC2, GJD3, GSC, SIX5,
TBKBP1, LMF2, BTBD2, SEPHS2, ARHGEF25, CBY2, ADAMTS13, PDIA2, MN1, TBC1D9B, SOX12, NUCB1, NLGN2, TMEM184B, MDK, RRAGA, SESN2, PFKL, HOXA5, MAPK7, SCAMP4, CERCAM, GNA11, RASGEF1C, NTN1,
PALM, IRF2BP1, ARSA, WDTC1, AC234582.2, ZNF853, CYP4F32P, SNRNP70, CIZ1, LRP3, SCARF2, GGT7, SZRD1, MED16, DEAF1, ADGRA2, P2RX2, SGSM3, GSK3A, PRKACA, SLC4A2, DMPK, OTUD5, TAOK2, ZNF865,
ABL1, DAPK3, RTL8C, A4GALT, PRKCSH, OGFR, KHSRP, MTSS2, PPP1R9B, MAPK3, FKBP8, ENTREP3, SPINK2, MGAT4B, RAB11B, CRLF1, HSPB7, CTIF, MTA1, PKN1, GRID1, FBRS, ISYNA1, WIZ, PPP1R8,
ELN, SCYL1, MRC2, HDAC1, ZNF282, PTK7, KIF7, LONP1, CHERP, TAB1, DHFR, GNAS, CHPF, RFNG, TMEM259, FKBP10, TRMT2A, ZNF358, FAM3A, NUP62CL, ADRA2A, ANP32B, MAP2K2, PEA15, LOXL1,
BCOR, MST1, COL16A1, GRINA, SOD3, JDP2, GATA6, PHGDH, AC254560.1, MST1P2, CD151, CDT1, LAMB2, TP53I13, CSNK1D, YARS1, SRC, PEDS1-UBE2V1, ZER1, MEN1, EGFL6, LRFN1, SDF4, FAM234A, PYGO2,
ARHGDIA, SLC39A13, GNB2, CALY, PLPPR2, DYRK1B, MEGF8, POFUT2, SORBS3, RPS4X, EMC10, RXRB, SH3GL1, NATD1, SMIM45, NFKBIL1, PRRC2A, UBXN6, ZBTB47, CHMP4B, TRIM8, MXD4, EXO1, ESX1, IGFBP4,
PODN, HS6ST1, PIP5K1C, STK25, NEK9, TMEM115, SELENON, NPDC1, GAA, CTB-50L17.10, AP2A1, RPS9, INPPL1, FBLN2, FZR1, CTDNEP1, CUEDC1, DIRAS1, FNDC1, SBF1, PDLIM7, VASN, MXRA7, CD248, PLXNB2,
ATP6V0E2, SKI, TMEM250, WDR6, ISLR, ZYX, PML, MARK4, EEF2, TMEM59L, KRABD3, CDK11B, SETD1A, HSPG2, RING1, CDC25A, RHOXF1P1, RIN3, PRRT4, ZFAND3, TCEA2, RIC8A, RAB11FIP3, SF3A2, GAS6,
SYDE1, RP11-216L13.17, TMEM121, NID1, RABL6, PCBP1, TMEM129, HNRNPUL1, MGAT1, STRN4, MXRA8, TRABD, ZDHHC1, COL1A1, TNRC18, ZNF467, GLIS2, KCTD17, NFATC4, GGTLC4P, MYL9, COL6A1, TELO2, RELA, CCDC92
